Organism: Saccharomyces cerevisiae S288C
Source: Gene Ontology annotations
Aspect: biological process
Evidence codes: IBA biological aspect of ancestor

Genes annotated directly (1):
- NPY1 (NAD(+) diphosphatase): involved in, IBA

GO term: NADP+ catabolic process
The chemical reactions and pathways resulting in the breakdown of nicotinamide adenine dinucleotide phosphate (NADP+), a coenzyme that interconverts with its reduced form, NADPH, in many redox and biosynthetic reactions.
Identifier: GO:0006742
Synonyms: NADP (oxidized) catabolic process; NADP (oxidized) catabolism; NADP (reduced) catabolic process; NADP (reduced) catabolism; NADP breakdown; NADP catabolic process
Parent terms: is a purine nucleotide catabolic process; is a NADP+ metabolic process; is a pyridine nucleotide catabolic process
